Gene set: HIST1H1E
Species: Homo sapiens
Database: Enrichr library BioPlex 2017
Set type: proteins that physically interact with the named protein or belong to its complex
Resource: http://bioplex.hms.harvard.edu/

Genes (82):
- ISG20L2 (interferon stimulated exonuclease gene 20 like 2)
- BRIX1 (biogenesis of ribosomes BRX1)
- ELAVL2 (ELAV like RNA binding protein 2)
- RBMS1 (RNA binding motif single stranded interacting protein 1)
- KRR1 (KRR1 small subunit processome component)
- RPL10A (ribosomal protein L10a)
- RPS20 (ribosomal protein S20)
- PUM3 (pumilio RNA binding family member 3)
- ZCCHC9 (zinc finger CCHC-type containing 9)
- NMNAT1 (nicotinamide nucleotide adenylyltransferase 1)
- CMSS1 (cms1 ribosomal small subunit homolog)
- PAK1IP1 (PAK1 interacting protein 1)
- REXO4 (RNA exonuclease 4)
- DHX30 (DExH-box helicase 30)
- SF3B2 (splicing factor 3b subunit 2)
- RPS3 (ribosomal protein S3)
- UBTF (upstream binding transcription factor)
- RPS19 (ribosomal protein S19)
- NOP2 (NOP2 nucleolar protein)
- DDX27 (DEAD-box helicase 27)
- GAR1 (GAR1 ribonucleoprotein)
- DDX31 (DEAD-box helicase 31)
- RPS15 (ribosomal protein S15)
- FTSJ3 (FtsJ RNA 2'-O-methyltransferase 3)
- PURA (purine rich element binding protein A)
- NOC3L (NOC3 like DNA replication regulator)
- DDX55 (DEAD-box helicase 55)
- RPS3A (ribosomal protein S3A)
- FYTTD1 (forty-two-three domain containing 1)
- STAU2 (staufen double-stranded RNA binding protein 2)
- EBNA1BP2 (EBNA1 binding protein 2)
- ZNF16 (zinc finger protein 16)
- GLE1 (GLE1 RNA export mediator)
- RBM28 (RNA binding motif protein 28)
- DKC1 (dyskerin pseudouridine synthase 1)
- GLYR1 (glyoxylate reductase 1 homolog)
- SRSF1 (serine and arginine rich splicing factor 1)
- RPL37A (ribosomal protein L37a)
- ZCRB1 (zinc finger CCHC-type and RNA binding motif containing 1)
- RBM19 (RNA binding motif protein 19)
- RRP12 (ribosomal RNA processing 12 homolog)
- CEBPZ (CCAAT enhancer binding protein zeta)
- YBX2 (Y-box binding protein 2)
- CDK11B (cyclin dependent kinase 11B)
- RPS10 (ribosomal protein S10)
- TEX10 (testis expressed 10)
- SF3B1 (splicing factor 3b subunit 1)
- MAK16 (MAK16 homolog)
- LARP1B (La ribonucleoprotein 1B)
- LARP1 (La ribonucleoprotein 1, translational regulator)
- STAU1 (staufen double-stranded RNA binding protein 1)
- ZNF48 (zinc finger protein 48)
- DDX18 (DEAD-box helicase 18)
- NOP14 (NOP14 nucleolar protein)
- PPAN-P2RY11 (PPAN-P2RY11 readthrough)
- KRI1 (KRI1 homolog)
- DDX10 (DEAD-box helicase 10)
- H1-6 (H1.6 linker histone, cluster member)
- ZNF354A (zinc finger protein 354A)
- GNL2 (G protein nucleolar 2)
- RBM34 (RNA binding motif protein 34)
- MOV10 (Mov10 RNA helicase)
- UPF1 (UPF1 RNA helicase and ATPase)
- ZNF346 (zinc finger protein 346)
- ZNF668 (zinc finger protein 668)
- DHX57 (DExH-box helicase 57)
- TRIM71 (tripartite motif containing 71)
- SSB (small RNA binding exonuclease protection factor La)
- LEO1 (LEO1 component of Paf1/RNA polymerase II complex)
- ZNF184 (zinc finger protein 184)
- FARS2 (phenylalanyl-tRNA synthetase 2, mitochondrial)
- RPS17 (ribosomal protein S17)
- RPS16 (ribosomal protein S16)
- CTR9 (CTR9 component of Paf1/RNA polymerase II complex)
- RRP8 (ribosomal RNA processing 8)
- TOE1 (target of EGR1, exonuclease)
- IGF2BP3 (insulin like growth factor 2 mRNA binding protein 3)
- RPS2 (ribosomal protein S2)
- RPL26L1 (ribosomal protein L26 like 1)
- CTCF (CCCTC-binding factor)
- SNRPA1 (small nuclear ribonucleoprotein polypeptide A')
- NSD2 (nuclear receptor binding SET domain protein 2)
